Organism: Homo sapiens
Source: miEAA, miRTarBase mature

microRNAs (99):
- hsa-miR-7705
- hsa-miR-4778-3p
- hsa-miR-7155-5p
- hsa-miR-1262
- hsa-miR-302b-3p
- hsa-miR-6778-3p
- hsa-miR-526b-3p
- hsa-miR-3170
- hsa-miR-17-5p
- hsa-miR-374b-3p
- hsa-miR-21-5p
- hsa-miR-6855-5p
- hsa-miR-93-5p
- hsa-miR-15b-5p
- hsa-miR-4274
- hsa-miR-663b
- hsa-miR-4255
- hsa-miR-6838-5p
- hsa-miR-548az-5p
- hsa-miR-4731-5p
- hsa-miR-373-3p
- hsa-miR-106a-5p
- hsa-miR-4496
- hsa-miR-646
- hsa-miR-7151-3p
- hsa-miR-3672
- hsa-miR-323a-3p
- hsa-miR-938
- hsa-miR-4778-5p
- hsa-miR-6742-3p
- hsa-miR-20b-3p
- hsa-miR-4793-3p
- hsa-miR-6864-3p
- hsa-miR-520b-3p
- hsa-miR-578
- hsa-miR-7108-5p
- hsa-miR-4524b-5p
- hsa-miR-4701-3p
- hsa-miR-208b-5p
- hsa-miR-6780b-3p
- hsa-miR-493-5p
- hsa-miR-9-5p
- hsa-miR-4519
- hsa-miR-186-3p
- hsa-miR-4659a-3p
- hsa-miR-5689
- hsa-miR-150-5p
- hsa-miR-5589-5p
- hsa-miR-3137
- hsa-miR-16-5p
- hsa-miR-6875-3p
- hsa-miR-520a-3p
- hsa-miR-33a-5p
- hsa-miR-519d-3p
- hsa-miR-505-3p
- hsa-miR-4435
- hsa-miR-520d-3p
- hsa-miR-4524a-5p
- hsa-miR-4504
- hsa-miR-20a-5p
- hsa-miR-92a-3p
- hsa-miR-3934-5p
- hsa-miR-6776-5p
- hsa-miR-302e
- hsa-miR-520c-3p
- hsa-miR-6886-3p
- hsa-miR-5586-3p
- hsa-miR-497-5p
- hsa-miR-203b-3p
- hsa-miR-873-3p
- hsa-miR-543
- hsa-miR-142-3p
- hsa-miR-195-5p
- hsa-miR-15a-5p
- hsa-miR-424-5p
- hsa-miR-302c-3p
- hsa-miR-552-3p
- hsa-miR-761
- hsa-miR-4474-3p
- hsa-miR-33b-5p
- hsa-miR-302a-3p
- hsa-miR-20b-5p
- hsa-miR-512-3p
- hsa-miR-214-3p
- hsa-miR-503-5p
- hsa-miR-4659b-3p
- hsa-miR-302d-3p
- hsa-miR-520e-3p
- hsa-miR-3619-5p
- hsa-miR-651-3p
- hsa-miR-208a-5p
- hsa-miR-106b-5p
- hsa-miR-3686
- hsa-miR-548t-5p
- hsa-miR-6736-5p
- hsa-miR-3655
- hsa-miR-193b-5p
- hsa-miR-372-3p
- hsa-miR-661

microRNA set: SOCS5
